GO term: response to cesium ion
Species: Mus musculus
Database: Gene Ontology annotations
Description: Any process that results in a change in state or activity of a cell or an organism (in terms of movement, secretion, enzyme production, gene expression, etc.) as a result of a cesium stimulus.
Identifier: GO:0010164
Synonyms: response to cesium
Parent terms: is a response to metal ion
Aspect: biological process
Evidence codes: IEA electronic annotation

Genes annotated directly (1):
- Cyp2r1 (cytochrome P450, family 2, subfamily r, polypeptide 1): involved in, IEA
